Organism: Rattus norvegicus
Source: Gene Ontology annotations
Aspect: cellular component
Evidence codes: IEA electronic annotation; ISO sequence orthology

Genes annotated directly (1):
- Slc9a1 (solute carrier family 9 member A1): part of, IEA; ISO

Genes annotated directly: part of, ISO (4):
- Slc9a3 (solute carrier family 9 member A3)
- Chp1 (calcineurin-like EF-hand protein 1)
- Chp2 (calcineurin-like EF hand protein 2)
- Tesc (tescalcin)

Further genes annotated to more specific terms (52):
Abcc8, Abcc9, Ang, Atp1a1, Atp1a2, Atp1a3, Atp1a4, Atp1b1, Atp1b2, Atp1b3, Atp1b4, Atp2a2, Atp4a, Atp4b, Atp6ap1, Atp6ap1l, Atp6ap2, Atp6v0a1, Atp6v0a2, Atp6v0a4, Atp6v0b, Atp6v0c, Atp6v0d1, Atp6v0d2, Atp6v0e1,
Atp6v0e2, Atp6v1a, Atp6v1b1, Atp6v1b2, Atp6v1c1, Atp6v1c2, Atp6v1d, Atp6v1e1, Atp6v1e2, Atp6v1f, Atp6v1g1, Atp6v1g2, Atp6v1g3, Atp6v1h, Bacc1, ENSRNOG00000065235, Fxyd1, Fxyd2, Fxyd4, Fxyd7, Kcnj8, Pln, Rnasek, Spaar, Tcirg1,
Vma12, Vma22

GO term: cation-transporting ATPase complex
Protein complex that carries out the reaction: ATP + H2O + cation(out) = ADP + phosphate + cation(in).
Identifier: GO:0090533
Parent terms: is a ATPase dependent transmembrane transport complex
Child terms with annotated genes: potassium:proton exchanging ATPase complex (2); sodium:potassium-exchanging ATPase complex (13); potassium ion-transporting ATPase complex (3); proton-transporting V-type ATPase complex (33); calcium ion-transporting ATPase complex (2)
